Immunodeficiency 76
Rattus norvegicus, Rat Genome Database disease ontology annotations

Identifier: DOID:9003039
Synonyms: FCHO1-RELATED CONDITION; IMD76
Parent terms: is a primary immunodeficiency disease
Evidence codes: ISO sequence orthology

Genes annotated directly (1):
- Fcho1 (FCH and mu domain containing endocytic adaptor 1): ISO from OMIM; ISO from ClinVar PMID:17576681
